Organism: Mus musculus
Source: miEAA, miRPathDB GO Molecular function mature

microRNAs (9):
- mmu-miR-130b-3p
- mmu-miR-1224-5p
- mmu-miR-34b-3p
- mmu-miR-466f-5p
- mmu-miR-301a-3p
- mmu-miR-130a-3p
- mmu-miR-3079-5p
- mmu-miR-7650-3p
- mmu-miR-1191b-3p

microRNA set: retinal binding
